Organism: Homo sapiens
Source: miEAA, miRTarBase mature

microRNAs (13):
- hsa-miR-1178-3p
- hsa-miR-1304-3p
- hsa-miR-181b-2-3p
- hsa-miR-181b-3p
- hsa-miR-338-3p
- hsa-miR-3907
- hsa-miR-4420
- hsa-miR-4530
- hsa-miR-6719-3p
- hsa-miR-6790-3p
- hsa-miR-6821-3p
- hsa-miR-766-3p
- hsa-miR-888-3p

microRNA set: GPR132
